Organism: Homo sapiens
Source: Human Protein Atlas

Genes (112):
- AMIGO3 (adhesion molecule with Ig like domain 3)
- ANKRD53 (ankyrin repeat domain 53)
- ARPP21 (cAMP regulated phosphoprotein 21)
- ASIP (agouti signaling protein)
- ASPNAT (aspartate N-acetyltransferase)
- ATP13A2 (ATPase cation transporting 13A2)
- C12orf75 (chromosome 12 open reading frame 75)
- CAPN6 (calpain 6)
- CCDC50 (coiled-coil domain containing 50)
- CHADL (chondroadherin like)
- CNP (2',3'-cyclic nucleotide 3' phosphodiesterase)
- COBL (cordon-bleu WH2 repeat protein)
- COL26A1 (collagen type XXVI alpha 1 chain)
- CRYM (crystallin mu)
- CSTPP1 (centriolar satellite-associated tubulin polyglutamylase complex regulator 1)
- CUX2 (cut like homeobox 2)
- CYP46A1 (cytochrome P450 family 46 subfamily A member 1)
- DERL3 (derlin 3)
- DNAJC12 (DnaJ heat shock protein family (Hsp40) member C12)
- DRD4 (dopamine receptor D4)
- E2F7 (E2F transcription factor 7)
- ENSG00000261793
- ENSG00000267140
- EPB41L1 (erythrocyte membrane protein band 4.1 like 1)
- EPHA2 (EPH receptor A2)
- ERLN (endoregulin)
- ETV2 (ETS variant transcription factor 2)
- GAS6 (growth arrest specific 6)
- GLRB (glycine receptor beta)
- GPM6B (glycoprotein M6B)
- GPRC5C (G protein-coupled receptor class C group 5 member C)
- GUCY2D (guanylate cyclase 2D, retinal)
- HCFC1 (host cell factor C1)
- HMHB1 (histocompatibility minor HB-1)
- HMSD (histocompatibility minor serpin domain containing)
- IDH3A (isocitrate dehydrogenase (NAD(+)) 3 catalytic subunit alpha)
- IRF7 (interferon regulatory factor 7)
- IRF8 (interferon regulatory factor 8)
- KCNA5 (potassium voltage-gated channel subfamily A member 5)
- KCNK1 (potassium two pore domain channel subfamily K member 1)
- KCNK10 (potassium two pore domain channel subfamily K member 10)
- KRT5 (keratin 5)
- LILRA4 (leukocyte immunoglobulin like receptor A4)
- LRRC26 (leucine rich repeat containing 26)
- LRRC36 (leucine rich repeat containing 36)
- MAG (myelin associated glycoprotein)
- MAP2K1 (mitogen-activated protein kinase kinase 1)
- MAP4 (microtubule associated protein 4)
- MCOLN2 (mucolipin TRP cation channel 2)
- MORF4L2 (mortality factor 4 like 2)
- MOXD1 (monooxygenase DBH like 1)
- MRPL19 (mitochondrial ribosomal protein L19)
- MYBL2 (MYB proto-oncogene like 2)
- MYBPH (myosin binding protein H)
- MYDGF (myeloid derived growth factor)
- MYL11 (myosin light chain 11)
- MYL4 (myosin light chain 4)
- MYMX (myomixer, myoblast fusion factor)
- NPC1 (NPC intracellular cholesterol transporter 1)
- NTM (neurotrimin)
- OPN3 (opsin 3)
- OR1R1 (olfactory receptor family 1 subfamily R member 1)
- P3H2 (prolyl 3-hydroxylase 2)
- PCDHGC3 (protocadherin gamma subfamily C, 3)
- PDIA4 (protein disulfide isomerase family A member 4)
- PDZRN3 (PDZ domain containing ring finger 3)
- PHEX (phosphate regulating endopeptidase X-linked)
- PLEKHG4B (pleckstrin homology and RhoGEF domain containing G4B)
- PLVAP (plasmalemma vesicle associated protein)
- PPM1J (protein phosphatase, Mg2+/Mn2+ dependent 1J)
- PPP1R14B (protein phosphatase 1 regulatory inhibitor subunit 14B)
- PTCRA (pre T cell antigen receptor alpha)
- PTGES3L-AARSD1 (PTGES3L-AARSD1 readthrough)
- PTPRS (protein tyrosine phosphatase receptor type S)
- RAB15 (RAB15, member RAS oncogene family)
- RASD1 (ras related dexamethasone induced 1)
- RBPMS (RNA binding protein, mRNA processing factor)
- RGS16 (regulator of G protein signaling 16)
- RSPH1 (radial spoke head component 1)
- SCAMP5 (secretory carrier membrane protein 5)
- SCARA5 (scavenger receptor class A member 5)
- SCT (secretin)
- SDF2L1 (stromal cell derived factor 2 like 1)
- SFTPA1 (surfactant protein A1)
- SHD (Src homology 2 domain containing transforming protein D)
- SLC12A3 (solute carrier family 12 member 3)
- SLC25A39 (solute carrier family 25 member 39)
- SLC2A8 (solute carrier family 2 member 8)
- SLC3A2 (solute carrier family 3 member 2)
- SLC41A2 (solute carrier family 41 member 2)
- SLC7A5 (solute carrier family 7 member 5)
- SMARCAL1 (SNF2 related chromatin remodeling annealing helicase 1)
- SMIM41 (small integral membrane protein 41)
- SNX9 (sorting nexin 9)
- SRPX (sushi repeat containing protein X-linked)
- ST6GALNAC4 (ST6 N-acetylgalactosaminide alpha-2,6-sialyltransferase 4)
- TAF1B (TATA-box binding protein associated factor, RNA polymerase I subunit B)
- TCF4 (transcription factor 4)
- TLCD1 (TLC domain containing 1)
- TLR9 (toll like receptor 9)
- TMEM210 (transmembrane protein 210)
- TNFRSF11B (TNF receptor superfamily member 11b)
- TNFRSF21 (TNF receptor superfamily member 21)
- TNFRSF6B (TNF receptor superfamily member 6b)
- TPM2 (tropomyosin 2)
- TRIP6 (thyroid hormone receptor interactor 6)
- TSPAN1 (tetraspanin 1)
- TUBG1 (tubulin gamma 1)
- UCHL3 (ubiquitin C-terminal hydrolase L3)
- UGCG (UDP-glucose ceramide glucosyltransferase)
- VEGFB (vascular endothelial growth factor B)
- WDR83 (WD repeat domain 83)

Gene class: Blood expression cluster 44: Plasmacytoid DCs - Plasma membrane proteins
